Organism: Mus musculus
Source: Alliance of Genome Resources disease annotations
Evidence codes: IEA electronic annotation; TAS traceable author statement

Associated genes (1):
- Lrp4 (low density lipoprotein receptor-related protein 4): implicated, TAS (Lrp4<mdig-3J>); TAS (Lrp4<tm1.1Pg>) PMID:28477420 | implicated via orthology, IEA based on LRP4 (Hsa)

Disease: sclerosteosis 2
A sclerosteosis that has material basis in heterozygous or homozygous mutation in the LRP4 gene on chromosome 11p11.
Identifier: DOID:0060757
Synonyms: SOST2
Parent terms: is a autosomal dominant disease; is a autosomal recessive disease; is a sclerosteosis
